Organism: Homo sapiens
Source: HGNC gene groups

Members (7):
CRNN FLG FLG2 HRNR RPTN TCHH TCHHL1

Gene group: S100 fused type protein family
The S100 fused type protein (SFTP) family or fused gene family encompasses genes which are mainly expressed in stratified epithelia and play a role in epithelial homeostasis. Like S100 proteins, SFTPs contain two calcium-binding EF-hand motifs. These proteins are associated with cytoplasmic intermediate filaments as well as minor components of the CE. Due to their homologous structure they are also known as filaggrin-like proteins. References: PMID:24780931, PMID:22417302, PMID:22201818.
Identifier: HGNC group 1350
Parent terms: subgroup of Epidermal differentiation complex
